Organism: Homo sapiens
Source: GTRD 20.06 (part 1 of 3)
Method: at least one ChIP-seq meta-cluster of the factor in the promoter, -1000 to +100 bp from the transcription start site

Bound genes (6395):
RNASEK, CA9, SAP30BP, CABIN1, UBC, CENPH, VSIG10, PLCL1, ZNF621, IPO9, MAP3K1, APH1A, BUB3, ZNF776, PHF20, ENSG00000273596, S100A11, OTUD4, SMG7-AS1, RPP21, PRRT4, VAPB, GUSBP1, MTRES1, FAM86C1P,
CPSF7, POLR1HASP, BTG1, ZNF766, NKIRAS1, PLA2G6, MBTPS2, CCDC9B, CSTF3-DT, FNDC3B, ZNF8-DT, ABCB9, KIF15, SNORD46, RAB14, RPL10, UNC50, ARNT, CHCHD5, MKRN3, FBXW2, EEF1E1, AP000781.1, NSG1, RPL36,
MRPS22, ZNRD2, TCF4, ZFAND3-DT, HNRNPH3, ENSG00000272459, CAMTA2, RNU4ATAC2P, RELL1, ENSG00000256725, ZNF263, NDUFC2, KIAA1143, SNRPD1, ENSG00000259595, DPPA3, PAK1, DDX41, PRPF3, LRP5, RAP1GAP2, MARK1, ISY1-RAB43, LOC124903031, SNX24,
JMJD7, UBL3, CREB3L4, MRPL12, PNPLA3, PTPN2, ENSG00000148362, PFDN1, ENSG00000253320, UBR7, TNFAIP1, METTL4, NUP133, BLOC1S6, SAP30L, REEP5, DCST2, WEE2P1, FAR1, C9orf163, KDM4D, COX10-DT, ENSG00000254635, FOXM1, CPEB4,
CSNK1G2, AC099811.5, TAF1, UBE3D, AL109614.1, NDUFAB1, LOC124904695, CPSF6, ENSG00000257921, UGP2, CAMLG, DFFA, MCM3, EPG5, RUNX2, RPUSD1, C6orf62, VMA22, PSMG3, DHX8, PEF1, HMGCL, IFT70A, MRPS5, AC092119.3,
ZNF582-DT, CSE1L, SLMAP, GTF3C5, CRYBG1, ENSG00000272562, FBXL9P, ZNF8, ZPR1, VDAC1, HYAL2, SELENOP, DPP8, KNSTRN, ZSWIM7, PET100, SNAPC3, RNF139-DT, ERP27, ZC3HC1, ANKMY2, PIAS1, LINC02535, H2AZ1, CLSTN1,
ZNF3, RAB9A, RDH11, LINC02324, ARF1, SNORD48, SP5, CCND1, ENSG00000263063, ENSG00000279048, POLR2J, GTF2E2, TIMM8B, MSH3, TXNRD2, DIS3, ACYP2, PSMA7, MZT2B, GPKOW, TMEM243, HACD2, HDGF, GOLT1B, AC010997.2,
KDM2B, UBTF, XPC, AL672277.1, CRTC3, SNRPE, AC026191.1, LOC100289230, GPBP1, CYP51A1-AS1, SNHG29, VCPIP1, ACAP3, ZBTB17, PRRG2, AC068473.5, MTARC2, ENSG00000232065, PDCD6, PRXL2C, ZCCHC17, KIF21A, YIF1A, PXN-AS1, BET1,
NFYB, BRD2, SENP1, SLC61A1, TSPAN3, NOLC1, ZNF181, TMEM41A, BDNF-AS, DVL2, SLC39A7, NECAP1, NAA50P2, ENSG00000278324, UBE2I, TPI1, PTCD2, C7orf25, BCL2L11, DLG2, PCBD2, LMNB1-DT, PIN4, ENSG00000283515, AC013394.1,
FAM114A2, CNTLN, BZW1-AS1, INO80B, MRPL52, AC010654.1, PAK4, E2F1, FAF1, RPL23, TBCK, QTMAN, PLS3, UQCC1, SMAD1, BBS1, ERCC4, FTH1, XPA, CTNND1, CDKAL1, ZFTRAF1, KLLN, PURA, RNF167,
IFT140, SLC29A1, AL731577.2, PSME3IP1, NTPCR, ATG13, MBD4, MAP2K7, STK36, TBC1D2, RPL34-DT, TRUB1, ENSG00000256982, RBM10, GMFB, ZNF81, SENP5, CIPC, ABHD14A-ACY1, CLPP, C16orf46, ITGA7, FIG4, ENSG00000256742, PSMD6,
ENSG00000227492, ZFAND2B, ENSG00000213568, ANAPC7, ENSG00000230021, NF1, RECQL4, BOD1, TFIP11, ZSWIM4, JTB-DT, IPO9-AS1, PPP1R2, ZBTB1, PTRHD1, DAD1, AC078909.1, OAZ3, DNMT3B, SYS1, INTS8, EIF1, KTI12, TBC1D13, SMTN,
PRKAG2, GSN, CHUK, AC243585.2, ORMDL3, ABHD11, CNNM4, MOV10L1, SNHG33, FDPS, LOC124904048, ENSG00000256407, RAVER1, UPP1, SRA1, BTRC, PI4KA, CYB561A3, CYB561, ENTR1, AC034102.3, SH2B1, PPIE, AC083841.3, ID1,
ALG10B, RUFY2, RUFY1, MEAF6, FBXL19-AS1, ENSG00000260565, PGM2, UBE2T, MIR6720, ATG4A, SH3BP5L, GID8, LYSMD3, PHACTR4, PPAN, DPF2, TTC17, MAGEF1, RSL1D1, MRPL4, MRPL21, MAFG, ATP5MF-PTCD1, MIR130AHG, JMJD8,
PRRT3-AS1, RBM3, PRR11, LUC7L3, NDUFA10, TAOK1, PAFAH2, CIDECP1, KREMEN1, SDHA, GRM8, ENSG00000268186, ZNF260, CCDC59, ST6GALNAC6-1, FBXL3, ABITRAM, PPP3CB-AS1, AEBP2, SLC25A42, OSTM1, EIPR1, ARF3, MORN4, ZNF16,
ZNF584, AP3M1, IFRD1, ENSG00000274322, SBF1, ZNF843, LCORL, LY6L, SOBP, ENSG00000274864, KAT5, MYL12-AS1, USP34-DT, MMACHC, WIPI2, VRTN, FDXACB1, ATPAF2, AC068831.6, SAXO1, RPA3, FUNDC1, CALR, AL021878.2, TSPAN10,
C2CD2L, KLHDC2, PHF10, ENSG00000261420, SNHG32, ZSCAN32, MED12, LRRN2, CATSPER1, GNB1, MAPK3, ENSG00000213297, OCIAD1, ZNF530, TP53BP2, NUTF2, NCDN, NGRN, ENSG00000271040, ENSG00000267750, LYPLA2, ATG16L2, ARMCX4, PPP1R3F, UBE2L3,
RBX1, DENND4C, ENSG00000224448, PTENP1-AS, TOMM5, KHDRBS3, RAD23B, AMOTL2, IRAK1, CNOT9, PALB2, MIR4522, HERPUD2, PELP1-DT, ASB1, TYW1, VKORC1L1, PRKCSH, NBAS, CEP43, TRIM25, SLC38A9, GPATCH3, LETMD1, ODR4,
AP001062.2, GLT8D1, ERO1B, NDUFA3, RFX3, BAG5, AC120498.9, THRB, PCBP1, AC012676.3, RIOK2, SRPK1, RPL39, MOCOS, PARL, ATP6V1B2, NDUFC1, PHPT1, KCTD11, LINC02709, DYNC1LI2-DT, COG6, ADAT2, SFSWAP, RAB8A,
IRX3, MIR5695, MTRR, EXOSC6, IFT70B, AHI1, SPATA17, SNAP29, RSF1, PSMG3-AS1, ENSG00000262660, RBM12B-DT, MPC2, TIMCC, MRPL51, PTEN, UNC93B1, GPR146, EAF1, AC115618.1, CDC26, PDK2, WEE2-AS1, ENSG00000255508, RALGPS2,
PDZD8, TRIM44, DXO, TRABD2B, LOX, LOC101927793, ZNF587B, NOC4L, PRP4K, FTO, FAM86JP, TMEM80, CEP97, CHD3, ENSG00000188223, DDX46, AC064801.1, GGA2, MTF1, MAP6D1, ENSG00000263884, RICTOR, ZNF770, SNX4, ACOT2,
MINDY2-DT, MRM3, STRIP1, CNGA4, XYLB, RAB13, GNPTG, SMS, EIF2S3, ZNF675, TBC1D23, SEC16A, SKA2, LINC02722, CORIN, PRMT5, FBXO9, ZNF213-AS1, LCOR, CSNK1A1, LINC00662, GPR137, MAGT1, ZNF561-AS1, RIMS1,
NFU1, COIL, UBXN2B, ZNF827, CUL2, C12orf56, BABAM1, NUP50, CHTF18, ARFGEF1-DT, MPC1, NUP214, MYL5, VGLL4, USP6NL, MROH6, TXNDC17, DNAL1, SNORD26, TOMM22, ARPC5L, ENSG00000281010, RORA-AS1, FAM120AOS, KDM5C,
FITM2, CHN1, ENSG00000256950, SMG7, HAUS8, N4BP2L2, KEAP1, ANKFY1, SNORA21, ALG12, NMT2, ENSG00000239985, COG2, PPP5D1P, HNF4G, ABL2, GLRX3, ITPR1-DT, TMEM41B, ATP5IF1, DHX34, AC024267.6, CA5BP1, LZTFL1, RMRP,
ALDH3B1, IDNK, MAP2K5, ABCF3, ZBTB6, PQBP1, RAET1K, PHF3, HSPA4, ZNF346, PXN, C5orf15, PSAT1, ENSG00000268173, TRPC1, BICRAL, HPRT1, WDR91, POLE4, SEC61G, RRN3P1, LAMTOR5-AS1, ENSG00000256237, TYW5, C8orf58,
ZNF271P, TMEM248, UBE2E3, SIRT2, NOB1, ENO3, DIP2B, ENSG00000233825, PDHX, INPPL1, ENSG00000250222, SNORD95, MIR4634, LSM7, ZNF14, ENSG00000280440, TBP, COPS2, SMPD4, POLR2C, KDM7A, TNPO3, MRPS30-DT, SPNS1, ZNF518A,
FAF2, ICMT, EIF3A, SMCO4, TPR, UCK1, GPAT3, AUTS2, CYP2U1, MDH1B, BNIP1, SNRPF-DT, EIF3L, MYBBP1A, MED1, RIMOC1, CNOT3, KLHL26, GABRB3, GET1, ENSG00000272617, HPS5, ENSG00000200084, URM1, FAU,
SARNP, C2, LRRC46, DBP, FBXW8, EDF1, RACK1, PPP1R37, TRIP12, MEST, LOC124904039, BARD1, RMI2, JRK, ABHD12, ZNF121, RNASEH2C, MIOS, KMT2E, RCC1L, DEDD, S100PBP, AL031710.2, GTF3C1, ZFAS1,
COLGALT1, AL138767.1, ZNF264, AC083880.1, IFT43, NSL1, HSD11B1L, MCFD2, APOOL, RBM6, AC006483.2, OGFOD3, ATG4C, DNAJB4, DHX35, RNF25, ZNF702P, DDA1, ENSG00000215158, SPATA24, RPL6, USE1, ENSG00000255439, PIGW, VCPKMT,
SUMO2, FLJ33534, SDE2, SEC22B, ENSG00000180385, NAGPA, PPM1D, CNBD2, B4GALT3, MIER2, FBXW4, DPCD, LEPROT, DCP1B, ZSWIM8, FUS, PTBP2, AP4S1, SENP6, MRPL20-AS1, TRA2A, KCTD15, ENSG00000276784, PFDN5, MRPS2,
PRKDC, LINC00960, PPP2R2D, KCTD19, TMEM123-DT, CATSPERG, DENND3, NUDCD2, RACGAP1, ENSG00000228175, COPA, SNORA78, AC087623.3, PDLIM7, PIK3R2, BLCAP, SUGT1-DT, AC022146.2, AL355001.2, DIS3L, TMED4, IL4I1, MIR30D, TLE6, PIGN,
MYO5A, EXOSC9, A2M-AS1, ENSG00000223797, ARL14EP, MBNL3, YWHAE, DTD1, KCTD2, ZNF786, METTL23, UBE2K, ENSG00000268750, NNT, TAF5, MED22, CD99L2, SETD6, ENSG00000273432, HERPUD2-AS1, ARMC5, ENSG00000279114, RNVU1-15, ZNF747, KPNB1-DT,
KPNA3, BOP1, CD55, ENSG00000223635, GHITM, XRCC6, ACADVL, MICOS13, CREBRF, LCLAT1, RPS28, CBLL1, YAF2, RNPC3-DT, SLC4A8, FBXO28, CCT6B, AL136980.1, RPLP1, KIF13A, E2F4, NUSAP1, AC020659.2, SETD3, ENSG00000260342,
FZD5, ZSWIM9, ENSG00000236617, RAD51AP1, WDPCP, SLC17A5, AC130343.2, ENDOD1, RPS8, MRPL48, MAPK1, SPOPL, PRPF38B, IGF1R, DHTKD1, VPS13B-DT, LIMK2, TMEM167B-DT, RPS6KA4, PFPLP, RNF7, NCAPD3, BLOC1S2, TIA1, RHOBTB2,
GANAB, CCAR2, AXDND1, GAN, AC010336.1, ATP13A4, SUCO, RPRD1B, SNORD105, ACAA2, LINC01409, ENSG00000166272, PLD3, MTLN, PIN1, TAF3, TTC4, LINC02205, NDUFS4, PTCD1, ENSG00000272931, PCMTD2, C12orf60, NUMA1, EIF3I,
TMED8, COX7A2, OTULIN, RFNG, AC090527.3, PPP1CB, GPX8, NDUFB8, TFAP2A, ILF2, ENSG00000235354, ATOSA, UBQLN1, EGR4, FBXL16, ENSG00000278077, SAP18, ELAVL1, AGPS, ANKRD13C, ENSG00000257489, DBT, ZNF613, TCEANC, KAT2A,
GIPC2, GALK2, ZNF317, ENSG00000279362, RNU6-9, RPL7, ANKHD1, VANGL2, GPR107, MEGF9, KDM3A, HM13, THUMPD1, LINC03007, CCND3, CCDC106, RPL7L1, ZNF324B, NDUFAF2, VEZF1, C4orf46, SUGP1, VMP1, NME3, ENSG00000280187,
GLOD4, AC116021.1, TMEM131L, SRFBP1, INO80B-WBP1, OGT, ENSG00000167774, LOC124901405, STAG1-DT, IQCE, ZBTB21, CEBPZ, AC126696.1, ENSG00000280377, CD151, RFTN1, UBE4B, RNF139, FHL1P1, SEMA3D, SCMH1-DT, CLPX, TUBA1B, PRKN, COPS4,
SP2, PIERCE1, CTB-30L5.1, CACNA2D1, ENSG00000249406, LONRF3, RFX7, PSPC1, AC097372.1, PTMA, API5, MTND5P11, ACTB, ENSG00000272663, LINC01962, ENSG00000237945, LRR1, EPCIP-AS1, ENSG00000264920, LOC100505942, PNISR, UVRAG, CUL3, MMADHC, TRMT13,
CDC34, FUBP1, CPSF2, TRDMT1, P3H3, ZNF573, AKAP10, IER2, EEF1AKMT3, ZNF784, PLAUR, YDJC, ALKBH7, AC093249.2, TMEM120B, KIAA1191, HCG20, SBNO1-AS1, MTURN, ARGLU1, MLX, TMEM123, PNPT1, ERLEC1, ZMYND12,
ZFAND5, PPP1R10, CNIH1, POLD4, FAM86FP, LOC122526780, HSPBP1, SRRM2, UBA2, ENSG00000214347, MIR4710, TXNL1, RNF10, WDR53, BLTP3A, ENSG00000270673, NUDT17, ENSG00000282827, EHMT2, QTRT1, ZBTB11, SLC39A3, NAA20, TMEM38A, AGPS-DT,
EDEM2, HIGD2A, ZNF8-ERVK3-1, ABCB10, PRDX3, TCEAL1, C2CD5, ENSG00000255139, FIGN, SLBP, RHOA, GRINA, GALC, ANKRA2, GTF2A1, SPEG, MTX1, TPRA1, STRN3, DAB1, RANBP10, PUM1, GDAP1, ENSG00000268400, RCC2,
ZNF333, STAT2, ENSG00000258677, EIF3H, TMOD3, ENSG00000228624, TMEM138, CCDC71L, ENSG00000260101, NFATC4, TFIP11-DT, METTL1, RAF1, POLE, TAPT1, ROGDI, UTP4, NCOA2, CHTOP, ANAPC10, VPS52, TMCO6, NCAPH2, ARHGEF1, ATP5F1B,
NTRAS, MIR4674, ASAH1, PRMT6, HMGN2, SNHG19, RHBDF2, FBXL13, DDX52, LOC124906339, AHCYL1, PIP4K2B, DNAJC2, IBA57-DT, ZZEF1, ZNF585B, ZSCAN9, MIR3124, TCN1, UQCRC2, PLAAT3, HOXA11-AS, COA7, PLEKHG4B, SNORD27,
RTN4IP1, GNAS, TPGS2, DCTN6-DT, FASTKD2, ENSG00000283549, CCDC183, TM2D2, SUDS3, POFUT2, RRP7A, AC009961.1, RBBP4, TRAPPC2B, MVK, ENSG00000272721, MOSMO, SLC25A37, MROH8, DAGLB, COQ6, CHMP6, TAFA2, AC120114.2, MPHOSPH10,
MEPCE, AL121944.1, PELP1, TMED9, GON4L, ENSG00000262304, TAF9B, RBL2, COMMD1, PSMB1, PRH1, ERH, PCMT1, UQCRFS1-DT, SELENOT, CABLES1, EXOSC10, H1-9P, PRPF38A, RUSF1, SLC26A11, ZNF302, CREBL2, LINC02593, MTMR4,
ENSG00000236677, SLC22A15, TRIM7, GGH, TBC1D15, ERCC6L2-AS1, BRF2, KPTN, DPY19L2P3, AP3S2, RN7SL1, RPL22L1, COMMD6, EXO1, SNAP25, ZNF790, CCDC174, MTA3, ANKRD40, TRAPPC6B, MYEOV, DPP9, MED28-DT, SIAH1, CCNY,
TPGS1, BASP1-AS1, ENSG00000260285, ZNF554, PRKCD, AC001226.1, RCOR3, MIR132, ENSG00000271680, GON7, PTGES3L, PHF13, CGRRF1, OXA1L-DT, ENSG00000258982, SIRT1, PTGES2, LINC01252, MYCBP, DCST1, MIR4733HG, LCN12, MMAB, ADK, MRPL54,
RAE1, TBC1D24, MRPS12, UNC13A, C11orf68, ABTB1, C1orf74, AL049780.2, LIN54, PGBD4, TMEM141, ATF5, TRAPPC8, ENSG00000261553, ENSG00000280132, DOCK5, SEC11A, GTF2B, TPT1P5, OSCAR, UBE2Q1, RBM34, MFSD8, DECR2, MTX3,
RUSC1, CLCN6, ZSCAN2, PDS5B, CAPZB, PRPF8, ENSG00000258311, TMEM79, CCDC146, SGSH, ICE2, LMTK2, ENSG00000250629, ANAPC11, ENSG00000271888, ZNF2, TZMP1, RNF157, CDK7, TIMM44, RBM25, EXOC3L4, ENSG00000258325, ENSG00000265313, PAPSS2,
ACTR3, NUF2, SMC4, ENSG00000267140, NUP88, IFT56, ZFYVE19, ZNF623, MFSD11, RRP15, PODNL1, BRCC3, AC010319.3, METTL3, CCT3, MIR4428, BCLAF1, C5orf22, CDK2AP1, LHFPL5, EXOC7, ZDHHC4, SEC63, ENSG00000263212, CCNI2,
SBDSP1, THUMPD3, UBQLN4, RPRD1A, ALMS1, INTS10, MRPL15, NUFIP1, AC010768.2, WDR77, CD24, CALR3, CLN8, TATDN2, ZNF84, WDFY3-AS2, QDPR, ENSG00000232412, ENSG00000262481, CCDC167, FBF1, RPTOR, ACBD4, ODAD3, CATSPERD,
MIR1302-3, ENSG00000197912, GAL, TRIM65, KDM1B, INO80C, ENSG00000256632, TMEM42, GFI1B, ATP5MC1, TLCD1, BOD1L1, C1orf52, ATP5PB, RCN2, SNX6, UBE2Z, ENSG00000214439, KAT6B, ATP5F1D, PGAP2, DCAF8, TDRP, ERGIC3, PCBP1-AS1,
UBAP2L, USP3-AS1, PHAX, KCTD5, TXNRD1, ENSG00000271784, SLC4A8-AS1, QRICH1, USP2, CENPT, TBC1D16, PARP3, DLST, ENSG00000228242, WRNIP1, MMS19, ENSG00000261002, RPLP2, ST20, AC018878.1, WDR11, ITSN2, RNF130, POC5, IAH1,
AC019131.1, PPM1B, ENSG00000256377, AK2, TOP3B, ENSG00000103472, N4BP1, ZNF562, TMEM167B, ANAPC1, ULK3, THUMPD2, MTM1, RAD21-AS1, CNOT10, RAPGEF6, LIN52, CLCF1, MSI2, TOP3A, EBP, NOP14, PEAK1, MSH5, AL391069.3,
FASTKD4, FANCG, LINC01537, ENO1, ENSG00000272894, PDCD7, RBBP9, NR3C1, MED10, PSME4, MAPK7, ZNF134, TP53I13, LOC124904890, GTF2IP12, H4C4, HECTD4, TMEM272, AC008608.2, ITPR1, SNORD49A, TM2D3, EMC1-AS1, TMEM229A, KRCC1,
DNAJA3, HBS1L, ZNF17, EBI3, DNLZ, ENSG00000272145, ENSG00000255136, TMEM9, MTDH, PCLAF, METTL2B, PLEKHA7, CHPF2, SEPTIN8, MRPS34, PFKM, LINC02018, SF1, ZNF419, FKBP9, ENSG00000256861, MYO9B, SERINC2, USP10, SFTPC,
APRT, ENSG00000270024, ZZZ3, CAMSAP2, PPHLN1, AKT1S1, ENSG00000227262, ANKRD13C-DT, LIG4, COMTD1, PTPA, ENSG00000259784, ENSG00000164053, GSK3A, RIC8A, LOC101929566, CHM, RABEP2, CFAP99, SEC31A, SLTM, ENSG00000267751, USP54, BCAT2, RPL15,
CCDC40, AC022447.3, MAP4K3, ECE2, FNBP4, SDCBP2-AS1, CDH18, ACADSB, TPRKB, RBM23, RBPJ, NSUN4, ENSG00000271991, LINC02749, ENSG00000257052, GRSF1, PBX4, ATP5F1E, MLF2, LRIG2, IGFBP1, TEX38, ENSG00000235790, IFNAR1, DUS4L,
WDR74, ACTR6, SYF2, MAX, ENSG00000177822, CHIC2, LSG1, ENSG00000249744, NAA35, STXBP3, SMYD5, CDC42EP3, SNRPF, SLC12A9, ZFAND4, GDI2, LINC00847, CDK16, CNTRL, B4GALT7, AC138207.4, TM9SF1, CSAD, PPP2R1A, SRPRB,
KIF3C, HSPA9, RCCD1, LONP1, ANGEL1, ADGRL1-AS1, TUT1, AMPH, ZBED3-AS1, ABCD4, BOLA3, PRR13, TSLIG3B, CETN3, BLZF1, BAZ2B, G6PC3, TTC16, UGDH-AS1, RNF123, SAMD13, ISY1, ENSG00000197536, TRIM69, COMMD10,
ENSG00000267322, MTCH2, GTF2A1-AS1, LMAN1, P3H1, ENSG00000170919, THAP8, AACS, ASIC2, CORO7, NDFIP1, ENSG00000267002, AHRR, TPMT, KBTBD4, TRIB2, AKAP1, ZFP90, SLC35E1, TFCP2L1, RPL35, POLR2J3-UPK3BL2, TOLLIP, CWC27, NUBP1,
HEATR4, TUBGCP5, WDR75, NEMP2-DT, SSH2, SLC25A45, GFOD1, HCFC2, ENSG00000257379, RNU7-27P, SNCA, ENSG00000277602, KAT8, GPR199P, NDUFA9, ECH1, NAA38, LANCL1, NUFIP2, MPDU1-AS1, THAP6, STX1B, FAM168A, ENSG00000269026, SLC35B4,
ENSG00000255073, CSTF2, PEMT, ENSG00000235944, KPNA6, AC105137.2, KANSL1, LEPR, BMPR2, CCDC88A, NCBP3, MCPH1-DT, ENSG00000255091, MECP2, PSENEN, GDI1, EEF2KMT, RPUSD3, PSD, TXNL4B, ZNHIT3, EIF2A, IRAK2, ENSG00000265257, KMT5B,
SPEF2, MPP2, TFRC, SYVN1, UBXN8, UBALD2, SAR1B, MALSU1, TENT5D, SKIC3, ENSG00000004866, ZRANB2, ENSG00000274605, RPS6KA3, ENSG00000185041, CLK4, CHMP7, SNHG16, COX5A, CHD4, CLEC16A, ANKRD24, TTI1, ATR, PWWP3A,
MTCO3P12, SEC23B, LOC124900339, MZT1, BCL7A, PRPSAP2, NPC2, ENSG00000239500, PDCD2L, CFAP126, EBAG9, MICALL2, TAF4B, AC026458.2, NFIC, FAM222B, AC022154.1, JTB, CEP95, RFX4, TIMM22, PARPBP, TTC9-DT, HOXB3, WASF2,
TPM1, CNST, LOC100129422, ENSG00000180071, WASHC4, SEC14L1, SMG8, INTS15, KLHDC4, DHFR2, MLH1, JMJD7-PLA2G4B, GPHA2, TATDN1, ZNF460-AS1, SUB1, RPL28, TAOK2, XYLT2, WDR83, LRRC45, WIZ, CEROX1, ENSG00000247844, FLNA,
Y_RNA, LOC105373974, ELF2, CHMP4A, ENSG00000261832, PMS2P4, ENSG00000255234, ATP7B, ZNF25, RPGRIP1L, SPRED2, CIMIP5, TTC5, B2M, DCTN5, EHHADH, FMC1-LUC7L2, BANP, FUNDC2, ENSG00000279539, BRK1, DDX19A-DT, EBF4, ITSN1, RNF181,
C2CD3, ENSG00000272195, FOXA3, SWT1, NICN1, FOXD1, KCTD10, ZSWIM1, PALMD, VPS11, NEK4, SRPRA, TUBB8P2, SNHG3, YAP1P1, MTMR1, MND1, DAP-DT, ZNF559, POLR2L, SNORD55, XXYLT1, MIR3661, TMEM198B, ABHD18,
AC069213.1, RALA, ENSG00000226200, ENSG00000258048, RAB3D, ZHX1, SNAP25-AS1, METTL2A, VDR, KRTAP10-2, ACTR5, NOL9, PGRMC2, PTOV1-AS1, CHKB-DT, DPH1, NDUFAF8, ENSG00000243024, BMPR1A, IVD, ATP6V1G2-DDX39B, TRA2B, PHF5A, CNPY4, ZNF76,
TRAF3IP2-AS1, FBXO42, TIMM50, AC021491.4, L3MBTL2, PSMA4, PARVA, CMYA5, DAPK3, SLC7A5, JPT1, GTF3C3, PRRC1, RNU6-2, BBIP1, C18orf54, ACO2, ZNF165, SPATA2, ERCC8, EIF4G3, ESCO1, ZBTB14, NEK8, PPP4R3B-DT,
LOC105371083, INTS7, ALG8, TINF2, CEBPB-AS1, SIM2, HIGD2B, PTGES3L-AARSD1, THAP3, PRPS1, ZNF350, HNMT, PON2, ENSG00000240790, MPI, JOSD2, BRD3OS, PPP1R12A, PRORP, NFYA, RPL26L1, DZANK1, SS18L1, KRI1, APBA3,
ENSG00000264630, ATXN1L, AL645941.3, ENSG00000224032, MAF1, GFM2, AC087623.2, ELL2, MRPL24, CTBP1-DT, UBE2Q2P1, DOLK, KMT2A, MSL1, MATR3, TATDN3, UBE2Q2, NRDE2, GOSR1, FEM1A, TTC32, MPST, MRPL11, ANO2, RNF213-AS1,
CEP57, EIF4H, ARFGEF3, RRP7BP, WHR1, MIR4280HG, ATP6AP1-DT, PKD2, EFCAB14, AC134682.1, ENSG00000272896, SLC3A2, DENND1A, TPCN2, CNOT4, DNAJB14, PEA15, IWS1, C1orf50, DGCR8, RBSN, PRRC2A, ARPP19, PGP, PPTC7,
TMA7, INTS14, MCPH1, GCFC2, RBBP5, ABL1, TTF1, ING5, ERAL1, AC011815.1, TENM3, UBE2V1P12, CSTF1, C9orf78, GINS3, POLE2, DDX47, CCDC90B, ZFX-AS1, KBTBD8, ALG11, NUCB2, PPP2R3A, NDUFA12, UNC79,
ZNF33A, SEC61B, TAPBPL, UBE2D3, RBM19, ANKHD1-DT, PAF1, MRPL22, TMEM147, SOCS4, ENSG00000215154, DYRK1B, ENSG00000272853, MED31, GCN1, ENSG00000166848, ZNF276, TADA2A, SRSF11, BSG, FBXO21, DBI, IQCK, ZNF280D, LAMP1,
ANP32B, AC005625.1, ATPSCKMT, SLC30A6, GSTM1, RAB6A, SLC35A2, VIRMA-DT, ABHD13, ENSG00000267340, SZRD1, DOCK1, Telomerase-vert, LRRC57, CUL5, STX18, METTL15, SNORA13, ENSG00000279140, BLOC1S1, DUSP3, ENSG00000279212, RNF111, C8orf44, TMEM231,
EVI5L, DERL2, VPS4B, HCFC1R1, LMNTD1, ENSG00000280229, TLN1, ENSG00000255513, MPND, PDAP1, RBM33, CCDC47, C1RL, LTO1, YAE1, NUP62, SCAF4, SGSM2, NRF1, PEX12, ERBB2, AC005288.1, TRIP4, CAPRIN1, UMAD1,
FGF11, ENSG00000234336, POC1B-GALNT4, AC139530.1, SMPD4BP, STT3B, EIF3J, COQ2, ABCA8, SETD9, GGT7, PMF1, NR1H2, PCNX4, ARFGAP1, PICALM, TMEM116, PUSL1, SNORD2, ZNF484, PSMB4, ZNF644, POLR1E, USP1, BCL11B,
AC011466.1, ATP5MF, KLHL42, USP46-DT, ZNF326, SEC61G-DT, XTBD1, ELP5, SNORD12C, NFE2L2, RNF121, SLC30A6-DT, UBE2G1, ZBTB34, ZNF230, COPS6, MT-TA, BCL10, ENSG00000272884, PIPOX, OBI1, METTL22, MRPL37, OPA3, SIVA1,
AMPD2, UNC119B, NHSL3, AL031665.2, VARS2, PIWIL2, KPNB1, MIRLET7IHG, PCDHB7, OXSR1, EFNA3, SSU72-AS1, ENSG00000261423, SSR3, PTRH1, AC134349.1, LINC02889, ENSG00000258465, SFT2D3, DENND5B-AS1, CIRBP, ENSG00000267858, CCDC150, RBM42, NELFB,
LRRC51, APIP, ANKRD44, PDCD6IP, WDTC1, CDKL3, GDE1, STK32C, LMLN, STAG2, MSL3P1, MICU1, TRMT11, CRAT, ENSG00000262099, RPS18, PPIL2, CYTH1, UBALD1, METTL25, CFAP410, WDR25, EPC2, SNORD101, ENSG00000272994,
ARHGEF37, MIR4479, SCARNA17, ECI2-DT, ATP6V1F, MRPL38, TLE4, TCF12, HADHB, ENSG00000237021, NCOA5, AL355075.4, PRAF2, MT-TC, ENSG00000225760, NIP7, EEF2K, RNF126, SBNO1, DNAAF5, DMTF1-AS1, PPP1R14B-AS1, SORCS1, DERL1, PINX1,
CDCA3, MAP2K4, IBTK, PSMD10, SPPL2B, DENND10, C8G, ARMCX2, EXOSC3, BAZ1B, EXD2, TSTD3, GABARAP, LRRC37A3, CFAP418, BRF1, THAP2, ZNF839, MED11, ZGPAT, ETFBKMT, TTC13, MT-TY, TARBP2, ELFN1-AS1,
MRPS9, EMG1, HEATR6, NDUFB2, CLN8-AS1, IFTAP, BORA, FAM163B, ENSG00000269476, MRPL3, ENSG00000263963, BLOC1S5-TXNDC5, DESI1, AL596094.1, ENOPH1, VTI1A, IL15RA, ZNF875, ITFG1, BTBD2, ZNF143, FKBP8, LGALSL, ZNF524, PDXDC1

Factor: YY2 (YY2 transcription factor)
